Nose Neoplasms
Homo sapiens, Harmonizome dataset CTD Gene-Disease Associations

Link: http://ctdbase.org/detail.go?type=disease&acc=MESH:D009669
Set type: disease
Association: gene-disease associations by manual literature curation
Measurement: association by literature curation

Genes (143):
MMP2 MYC GCLC BTG2 NFKBIA GSK3B CCNB1 CYP2E1 NUPR1 CGREF1 MGMT ATM MMP9 CD44 CYP2A6 NQO1 RPS27L GRPEL1 BCL2 LGALS1 GSR EEF2 TP53 TIMP1 TSC22D1
EEF1G HMOX1 STAT1 CAT ADH1A NAP1L1 RB1 BAX CDC20 QPRT PHLDA3 DUSP1 AKT1 CXCL10 TAP1 GPX3 SFN CCNA2 HDC CCR5 GCLM CRYAB TXNRD1 FN1 ATF3
TAT TMPO TPP2 IGF1R PHGDH TNFRSF10B JUN RPL17 CCND1 TNC PLK2 RAF1 MT2A NFKB1 AKR7A3 RPS3 MAPK1 GADD45A CDKN1B SOD1 AURKA DMBT1 HSPE1 CDKN2A PTTG1
GDF15 CYP1A1 ABCB1 FDFT1 CYCS LOX KLF6 IER5 FOS ADK CDK6 LGALS3 CASP2 ALDH1A1 CCL2 MDM2 RGS2 CXCL8 CDK4 CRABP2 HSPA1A HSPB1 HMGA2 APEX1 ZMAT3
DUSP6 CCNG1 RELA EXOC4 GRIA3 CCN1 DUSP13B RPL6 SRXN1 HMGA1 CEACAM1 EPHX1 CHEK2 HSPA1B ETS2 EGFR HELLS EFNB3 RPSA SGK1 ATP5F1A VEGFA MAPK3 ARHGAP24 MAPK8
SP1 CDK1 BMP2K PRKCZ PCSK2 DDIT4 PLEKHA5 NOS2 PLCB1 FYN FOSL1 CTNNB1 HSP90AA1 EZR GPM6B CKS2 BIRC5 GSTA4
